Organism: Bos taurus
Source: Gene Ontology annotations
Aspect: biological process
Evidence codes: IBA biological aspect of ancestor; IEA electronic annotation

Genes annotated directly (3):
- TUSC3 (tumor suppressor candidate 3): involved in, IEA; IBA
- A0A3Q1M271: involved in, IBA
- MAGT1 (magnesium transporter 1): involved in, IBA

Genes annotated directly: involved in, IEA (13):
- NIPAL4 (NIPA like domain containing 4)
- TRPM6 (transient receptor potential cation channel subfamily M member 6)
- SLC41A1 (solute carrier family 41 member 1)
- NIPA1 (NIPA magnesium transporter 1)
- TRPM7 (transient receptor potential cation channel subfamily M member 7)
- CNNM4 (cyclin and CBS domain divalent metal cation transport mediator 4)
- NIPAL3 (NIPA like domain containing 3)
- NIPAL1 (NIPA like domain containing 1)
- NIPAL2 (NIPA like domain containing 2)
- CNNM2 (cyclin and CBS domain divalent metal cation transport mediator 2)
- SLC11A1 (solute carrier family 11 member 1)
- ZDHHC13 (zinc finger DHHC-type palmitoyltransferase 13)
- NIPA2 (NIPA magnesium transporter 2)

GO term: magnesium ion transmembrane transport
The directed movement of magnesium ion across a membrane.
Identifier: GO:1903830
Parent terms: is a magnesium ion transport; is a monoatomic cation transmembrane transport
